Organism: Homo sapiens
Source: ChEA3 tissue library, upper GI
Content: genes co-expressed with the factor in samples of this tissue

Co-expressed genes (300):
RP11-1166P10.1, KLRG2, AC006486.9, GP1BA, IRX4, TBL1Y, WNT6, CTA-313A17.3, FOXN1, RASSF10, EXOSC3P1, EVPLL, NLRP10, CNTF, CLDN20, DDX11L2, RPL7P46, AL513122.1, DCAF13P3, SACK1H, CAPN1, LDHAP2, PCDHGC4, ACTG1P12, FHP1,
UGT1A8, BNC1, RP11-428P16.2, ZNF75BP, UBQLN1, UTY, SLC7A8, CCR9, TTLL12, RP11-343C2.10, RPL12P9, HAUS6P3, TNPO1P2, RP11-460N20.4, RSL24D1P1, SLC22A13, AL772307.1, AC007041.2, HMGB3P31, SNX18P14, ETDB, TMEM97P1, UBASH3A, AL022578.1, KRT32,
EIF4G1, ASCL4, XPO6P1, FASN, HPS6, RP11-452D2.1, AGGF1P3, EYA2, DDX43P1, FAM53A, RHOD, TP53TG3C, RP11-262H14.5, MTSS2, ENPP7P11, COL17A1, GALNT14, PLS3, ESPL1, KLRC4, CELSR2, CLUH, CCDC71, TAF15, EEF1A1P16,
RAI1, LMNA, TKT, MTA2, ATP1A1, CCDC187, PKM, WNT3A, SERPINB5, LAMA5, ARHGAP23, PKP1, G6PD, PSKH1, RP11-473P24.2, POM121, PPAN-P2RY11, HSFX1, BAIAP2, TSSK6, KRT5, GSR, DLST, TBC1D2, UGT1A3,
NACC1, FERMT1, JUP, RP11-274B21.4, MROH6, IRAK1, XXBAC-BPG246D15.9, AEN, ANKRD52, TP53TG5, MINK1, GPC1, RAVER1, RANGAP1, ITGB4, TSSK5P, ALDOA, CS, LGALS3BP, ATP2A2, BRD7P5, EIF4H, SPTBN2, XPOT, PRPS1P2,
SCD, GJA3, ACTN4, TNPO1P3, PTK6, PKDREJ, ALG1L6P, RP11-569G9.7, ADGRG1, PADI3, TIGD3, SLC7A1, TPD52L2, ULBP3, RGPD8, ESPNL, EIF3C, VAX2, MFN2, B4GALT5, HDGF, GEMIN8P4, RPS10-NUDT3, IQGAP1, SLC1A5,
EGFR, NUP188, MYOF, AHCY, SSTR5, ITGA6, PCNPP1, RP11-598P20.3, POLR2A, SLC1A3, ANXA8, MMP14, NHSL3, AC005336.4, RP11-989E6.13, EIF5A, SEPTIN9, U2AF2, CNOT1, ELF4, RP11-603B24.2, HOXD11, EIF3B, LAD1, HNRNPA1P59,
RP11-565P22.6, GOT2, KCNJ5-AS1, EEF2, KRT74, HMGA1, RPS6KA4, PAK6, WNT7B, AC005943.2, P4HB, HMX1, NEK2P4, ANAPC2, PAX7, XPO6, RUSF1, PLEC, YBX1, SLC9A3P2, PKP3, LMTK3, XRCC6P2, AC090945.1, KRT9,
YWHAG, ZNF768, MICALL1, MFSD2A, DHCR24, FAR2P4, AL021546.6, UGT1A2P, FBXW5, RP5-961K14.1, OAS3, SCRIB, TNS4, PFN1, FOXM1, EPHA1, RP11-15J10.1, ARHGDIA, TEKTIP1, SRCAP, CENPB, ALX4, NUP210, EIF4G2, ZC3HAV1,
KLK6, NIBAN2, PGD, GANAB, SLC25A5P5, RP11-146E13.5, STARD7, TEX19, PDIA3, CHMP4B, RP4-730K3.3, TLX1, FAM199X, C1QL4, EMX1, CDH3, RPS2P5, FGFBP1, FAM201B, HOXD13, NSMF, UNC13D, KLK14, SUMF2, EPHB4,
SLC3A2, RP11-368J22.2, CDC25B, DDB1, RP11-500M8.7, PSPHP1, RCC2, AC005517.3, IQCJ-SCHIP1, MYH9, AGRN, IARS2, GTF2IP4, IGLV5-52, DDR1, LMNB1, SFN, PYGL, NECAB2, APH1A, NGEF, AJUBA, ARF3, MTX1LP, SRP9P1,
ANXA2P1, RPL35AP33, UCN2, PLXNA1, CLPTM1, MTND2P26, ABHD17C, DUSP5P1, NECTIN1, BICD2, HOXD12, GARS1, INHA, MARS1, FKBP8, UBQLN4P1, NSUN2, YWHAZP2, XRCC6, LHX3, CD109, POTEF, RPL9P29, CD44, SENP3

Transcription factor: ZNF837 (zinc finger protein 837)
